# PMC6824562-pone.0224148.s008.xlsx-PC3 UP-GeneNames

Organism: Homo sapiens
Source: Enrichr library Rummagene signatures
Set type: gene sets mined from supplementary tables of open-access papers
Resource: https://rummagene.com/

Labelled up (180):
FAM50A HSPBP1 CTNNB1 MSN SEC24C PKM SRM CAPN2 FABP5P3 CPNE3 NHERF1 NSFL1C DSTN CHMP4BP1 PPIB SNX3 GSTM3 PSMC3 COTL1 PSME2 PRDX6 RPL36A FABP5 ATAD3A FKBP1C
MYDGF PEBP1 PAICS ARPC3 MTCH2 SPAG9 EHD1 CHMP4B SEPTIN9 IGF2BP2 APEH CBR1 SLC25A22 RTRAF ARHGDIA DBN1 FSCN1 PRDX2 GSTK1 CTNND1 SKP1 DIABLO KIFBP GET3 RAB21
HSPH1 MLEC PGRMC1 SEC61A1 FH OLA1 EFHD2 NSF RTN4 ACTN1 RAB7A ATAD3B RNH1 ADSS2 PPIF EHD4 SERPINB6 ARCN1 PGLS ISG15 GNAI2 TOMM70 ANXA6 SUCLG2 AP2M1
EIF4A3 RRBP1 DNAJB1 ANXA5 TUBB TAGLN2 TXNL1 TWF2 ELOC NME2P1 PLEC HSPA8 HSP90B2P CUL2 CKAP4 ATAD3C CLIC1 SLC25A13 PGM1 DPYSL2 TRIM25 SUCLG1 GART AK4 SAR1A
CNPY2 RAB10 RAB8A CORO1B AK4P3 LRRC47 CAT SCYL1 ANXA3 DPP3 SEC22B FLNA FKBP8 NTPCR NME1 RHOA TUBB4B COPS4 SRI TGM2 DNAJC9 CYC1 NES SBDS NME1-NME2
CSTB RDH11 ARPC2 MAP1B EIF4A2 TMCO1 SUMO2 AHCYL1 PFKL NPEPPS COPZ1 ACTR3 HK1 HSP90B1 PSME1 B2M TRIM28 CAPNS1 PCNA EIF2S1 BZW1 PLS3 KRT18 MTHFD1 PSMD9
LMAN1 SEC23A FKBP1A NME2 PRKAR1A ZYX TPT1P8 PPA1 VCL LGALS1 SCP2 TPT1 ANXA11 MIA3 SEC13 NAP1L4 DDX39A UBL4A DECR1 ITGB6 ATP6V1A GRB2 SH3BGRL3 SYNGR2 ARPC4
EEF1A2 DENR GFUS RAB5B PYGB

Study: PMC6824562
